Organism: Mus musculus
Source: miEAA, GO Annotations indirect mature

microRNAs (228):
mmu-let-7b-5p mmu-miR-10a-5p mmu-miR-10b-5p mmu-miR-1187 mmu-miR-1191a mmu-miR-1191b-3p mmu-miR-1192 mmu-miR-1195 mmu-miR-1197-3p mmu-miR-1198-5p mmu-miR-1199-5p mmu-miR-1224-5p mmu-miR-124-3p mmu-miR-125a-3p mmu-miR-125b-5p mmu-miR-126a-5p mmu-miR-129-1-3p mmu-miR-129-2-3p mmu-miR-129-5p mmu-miR-1298-5p mmu-miR-130a-3p mmu-miR-130b-3p mmu-miR-133a-3p mmu-miR-134-5p mmu-miR-136-5p
mmu-miR-137-3p mmu-miR-139-5p mmu-miR-143-3p mmu-miR-145a-5p mmu-miR-149-5p mmu-miR-150-5p mmu-miR-151-5p mmu-miR-155-5p mmu-miR-15a-5p mmu-miR-15b-5p mmu-miR-16-5p mmu-miR-17-5p mmu-miR-181a-5p mmu-miR-181b-5p mmu-miR-1894-5p mmu-miR-1896 mmu-miR-1897-3p mmu-miR-1898 mmu-miR-1903 mmu-miR-1906 mmu-miR-1928 mmu-miR-1929-5p mmu-miR-1941-3p mmu-miR-1946a mmu-miR-1946b
mmu-miR-1950 mmu-miR-1954 mmu-miR-195a-5p mmu-miR-1969 mmu-miR-199a-5p mmu-miR-19b-3p mmu-miR-1a-3p mmu-miR-1b-5p mmu-miR-204-5p mmu-miR-205-5p mmu-miR-211-5p mmu-miR-221-3p mmu-miR-222-3p mmu-miR-223-3p mmu-miR-24-3p mmu-miR-26a-5p mmu-miR-26b-5p mmu-miR-290a-5p mmu-miR-291a-5p mmu-miR-291b-5p mmu-miR-292a-5p mmu-miR-297a-5p mmu-miR-297b-3p mmu-miR-297b-5p mmu-miR-297c-5p
mmu-miR-298-5p mmu-miR-301a-3p mmu-miR-301b-3p mmu-miR-3058-5p mmu-miR-3063-3p mmu-miR-3064-5p mmu-miR-3065-5p mmu-miR-3067-5p mmu-miR-3069-5p mmu-miR-3072-3p mmu-miR-3076-5p mmu-miR-3079-5p mmu-miR-3082-3p mmu-miR-3082-5p mmu-miR-3084-3p mmu-miR-3085-3p mmu-miR-3087-3p mmu-miR-3088-3p mmu-miR-3089-5p mmu-miR-3095-5p mmu-miR-3098-3p mmu-miR-30a-5p mmu-miR-30b-5p mmu-miR-30c-5p mmu-miR-30d-5p
mmu-miR-30e-5p mmu-miR-31-5p mmu-miR-3102-5p mmu-miR-3110-5p mmu-miR-322-5p mmu-miR-323-5p mmu-miR-324-3p mmu-miR-327 mmu-miR-329-3p mmu-miR-330-5p mmu-miR-335-3p mmu-miR-335-5p mmu-miR-338-3p mmu-miR-339-5p mmu-miR-340-5p mmu-miR-342-3p mmu-miR-343 mmu-miR-344d-3p mmu-miR-344e-3p mmu-miR-3470b mmu-miR-3471 mmu-miR-3472 mmu-miR-3473c mmu-miR-3473d mmu-miR-34a-5p
mmu-miR-34b-3p mmu-miR-34b-5p mmu-miR-34c-5p mmu-miR-3572-3p mmu-miR-362-3p mmu-miR-362-5p mmu-miR-363-5p mmu-miR-374c-5p mmu-miR-376c-3p mmu-miR-377-3p mmu-miR-380-5p mmu-miR-384-5p mmu-miR-3964 mmu-miR-410-3p mmu-miR-425-5p mmu-miR-449a-5p mmu-miR-449b mmu-miR-449c-5p mmu-miR-450b-3p mmu-miR-452-3p mmu-miR-465a-5p mmu-miR-465b-5p mmu-miR-465c-5p mmu-miR-466a-3p mmu-miR-466a-5p
mmu-miR-466b-3p mmu-miR-466c-3p mmu-miR-466d-3p mmu-miR-466d-5p mmu-miR-466e-3p mmu-miR-466e-5p mmu-miR-466f-3p mmu-miR-466f-5p mmu-miR-466h-3p mmu-miR-466h-5p mmu-miR-466i-3p mmu-miR-466i-5p mmu-miR-466j mmu-miR-466k mmu-miR-466l-5p mmu-miR-466m-3p mmu-miR-466m-5p mmu-miR-466n-3p mmu-miR-466n-5p mmu-miR-466o-3p mmu-miR-466p-3p mmu-miR-466p-5p mmu-miR-466q mmu-miR-467f mmu-miR-467g
mmu-miR-484 mmu-miR-489-3p mmu-miR-494-3p mmu-miR-495-3p mmu-miR-509-5p mmu-miR-5101 mmu-miR-5108 mmu-miR-511-3p mmu-miR-511-5p mmu-miR-5113 mmu-miR-5125 mmu-miR-5127 mmu-miR-5135 mmu-miR-5136 mmu-miR-532-5p mmu-miR-539-5p mmu-miR-541-5p mmu-miR-546 mmu-miR-590-3p mmu-miR-664-3p mmu-miR-665-3p mmu-miR-669a-3-3p mmu-miR-669a-3p mmu-miR-669b-5p mmu-miR-669c-3p
mmu-miR-669f-3p mmu-miR-669m-3p mmu-miR-669m-5p mmu-miR-669o-3p mmu-miR-674-5p mmu-miR-683 mmu-miR-692 mmu-miR-693-3p mmu-miR-698-3p mmu-miR-7001-3p mmu-miR-703 mmu-miR-706 mmu-miR-709 mmu-miR-742-3p mmu-miR-743a-3p mmu-miR-743b-3p mmu-miR-758-3p mmu-miR-759 mmu-miR-7650-3p mmu-miR-7b-5p mmu-miR-804 mmu-miR-875-3p mmu-miR-876-5p mmu-miR-877-5p mmu-miR-883a-3p
mmu-miR-883b-3p mmu-miR-9-5p mmu-miR-96-3p

microRNA set: GTP binding (GO:0005525)
